Organism: Saccharomyces cerevisiae S288C
Source: Gene Ontology annotations
Aspect: biological process
Evidence codes: IBA biological aspect of ancestor; IMP mutant phenotype

Genes annotated directly (1):
- AMS1 (alpha-mannosidase): involved in, IMP PMID:12723970; IBA

Further genes annotated to more specific terms (12):
NTH2, MAL11, IMA1, IMA3, NTH1, MAL12, IMA5, SUC2, MAL32, ATH1, IMA4, IMA2

GO term: oligosaccharide catabolic process
The chemical reactions and pathways resulting in the breakdown of oligosaccharides, molecules with between two and (about) 20 monosaccharide residues connected by glycosidic linkages.
Identifier: GO:0009313
Synonyms: oligosaccharide breakdown; oligosaccharide catabolism; oligosaccharide degradation
Parent terms: is a oligosaccharide metabolic process; is a carbohydrate catabolic process
Child terms with annotated genes: raffinose catabolic process (1); disaccharide catabolic process (12)
